Organism: Homo sapiens
Source: Harmonizome dataset HMDB Metabolites of Enzymes
Set type: metabolite
Association: protein-metabolite associations by manual literature curation
Measurement: association by literature curation

Genes (34):
- APOA1 (apolipoprotein A1)
- APOA4 (apolipoprotein A4)
- APOA5 (apolipoprotein A5)
- APOB (apolipoprotein B)
- APOC3 (apolipoprotein C3)
- APOE (apolipoprotein E)
- CD36 (CD36 molecule (CD36 blood group))
- CEL (carboxyl ester lipase)
- CES1 (carboxylesterase 1)
- CETP (cholesteryl ester transfer protein)
- CPT1A (carnitine palmitoyltransferase 1A)
- CPT1B (carnitine palmitoyltransferase 1B)
- CPT2 (carnitine palmitoyltransferase 2)
- DGAT1 (diacylglycerol O-acyltransferase 1)
- DGAT2 (diacylglycerol O-acyltransferase 2)
- LIPA (lipase A, lysosomal acid type)
- LIPC (lipase C, hepatic type)
- LIPE (lipase E, hormone sensitive type)
- LIPF (lipase F, gastric type)
- LIPG (lipase G, endothelial type)
- LPL (lipoprotein lipase)
- MGLL (monoglyceride lipase)
- MOGAT1 (monoacylglycerol O-acyltransferase 1)
- MOGAT2 (monoacylglycerol O-acyltransferase 2)
- MOGAT3 (monoacylglycerol O-acyltransferase 3)
- MTTP (microsomal triglyceride transfer protein)
- P4HB (prolyl 4-hydroxylase subunit beta)
- PLB1 (phospholipase B1)
- PNLIP (pancreatic lipase)
- PNLIPRP1 (pancreatic lipase related protein 1)
- PNLIPRP2 (pancreatic lipase related protein 2 (gene/pseudogene))
- PNPLA3 (patatin like domain 3, 1-acylglycerol-3-phosphate O-acyltransferase)
- PNPLA4 (patatin like domain 4, phospholipase and triacylglycerol lipase)
- SLC27A1 (solute carrier family 27 member 1)

Gene list: TG(22:5(4Z,7Z,10Z,13Z,16Z)/20:4(8Z,11Z,14Z,17Z)/22:5(4Z,7Z,10Z,13Z,16Z))
Link: http://www.hmdb.ca/metabolites/HMDB55109
